GO term: monocyte differentiation
Species: Canis lupus familiaris
Database: Gene Ontology annotations
Description: The process in which a relatively unspecialized myeloid precursor cell acquires the specialized features of a monocyte.
Identifier: GO:0030224
Synonyms: monocyte cell differentiation
Parent terms: is a myeloid leukocyte differentiation; is a mononuclear cell differentiation
Aspect: biological process
Evidence codes: IBA biological aspect of ancestor; IEA electronic annotation; ISS sequence or structural similarity

Genes annotated directly (5):
- BMP4 (bone morphogenetic protein 4): involved in, IEA
- IL31RA (interleukin 31 receptor A): involved in, IEA
- MYH9 (myosin heavy chain 9): involved in, IEA; ISS
- PIR (pirin): involved in, IBA; IEA
- VEGFA (vascular endothelial growth factor A): involved in, ISS
